# response to UV

Organism: Caenorhabditis elegans
Source: Gene Ontology annotations
Aspect: biological process
Evidence codes: IBA biological aspect of ancestor; IDA direct assay; IEA electronic annotation; IGI genetic interaction; IMP mutant phenotype

Any process that results in a change in state or activity of a cell or an organism (in terms of movement, secretion, enzyme production, gene expression, etc.) as a result of an ultraviolet radiation (UV light) stimulus. Ultraviolet radiation is electromagnetic radiation with a wavelength in the range of 10 to 380 nanometers.

Genes annotated directly (18):
- rad-8 (Reticulon-4-interacting protein 1, mitochondrial): involved in, IMP PMID:7152245
- prmt-1 (Protein arginine N-methyltransferase 1): involved in, IGI with daf-2 PMID:21531333
- xpa-1 (XPA C-terminal domain-containing protein): involved in, IGI with wwp-1 PMID:18053776; IMP PMID:18053776; IMP PMID:27043179; IMP PMID:7152245
- lite-1 (High-energy light unresponsive protein 1): involved in, IMP PMID:18687026
- dcap-1 (mRNA-decapping enzyme 1): involved in, IMP PMID:25061667
- him-1 (Structural maintenance of chromosomes protein 1): involved in, IMP PMID:7152245
- daf-16 (Forkhead box protein O): involved in, IDA PMID:11747825; IGI with daf-2 PMID:21531333
- tiar-1 (Cytotoxic granule-associated RNA binding protein tiar-1;RRM domain-containing protein): involved in, IMP PMID:25061667
- umps-1 (Orotidine 5'-phosphate decarboxylase): involved in, IMP PMID:7152245
- smk-1 (Serine/threonine-protein phosphatase 4 regulatory subunit 3-like central domain-containing protein): involved in, IMP PMID:7152245
- scl-1 (SCP domain-containing protein): involved in, IMP PMID:12620193
- csb-1 (DNA repair and recombination protein RAD54-like): involved in, IMP PMID:27043179
- dcap-2 (m7GpppN-mRNA hydrolase dcap-2): involved in, IMP PMID:25061667
- uvs-1 (UV-stimulated scaffold protein A homolog): involved in, IMP PMID:27043179; IEA; IBA
- lem-3 (Ankyrin repeat and LEM domain-containing protein 1 homolog): involved in, IMP PMID:7152245
- daf-2 (Insulin-like receptor subunit beta;Protein kinase domain-containing protein;receptor protein-tyrosine kinase): involved in, IGI with daf-16, prmt-1 PMID:21531333; IMP PMID:21531333
- xpc-1 (XPC (Xeroderma Pigmentosum group C) DNA repair gene homolog): involved in, IMP PMID:27043179
- clk-2 (Telomere length regulation protein clk-2): involved in, IMP PMID:7152245

Further genes annotated to more specific terms (5):
- R04F11.3 (DNA polymerase delta subunit 3)
- polh-1 (DNA polymerase eta)
- gst-10 (Glutathione S-transferase P 10;glutathione transferase)
- cpr-4 (Cathepsin B-like cysteine proteinase 4)
- ercc-1 (ERCC1-like central domain-containing protein)

Identifier: GO:0009411
Synonyms: response to ultraviolet light stimulus; response to ultraviolet radiation stimulus; response to UV light stimulus; response to UV radiation stimulus
Parent terms: is a response to light stimulus
Child terms with annotated genes: UV protection (2); response to UV-C (4); cellular response to UV (4); response to UV-A (1)
